Set: LINC00324
Species: Homo sapiens
Database: Enrichr library lncHUB lncRNA Co-Expression
Set type: genes whose expression correlates most with the named gene across public RNA-seq samples
Resource: https://amp.pharm.mssm.edu/lnchub/

Genes (100):
ABHD14B ACAA1 ACBD4 ADPRM AKR1A1 ALG14 ALG5 ANAPC16 ARHGDIB ASGR1 BORCS6 BTD C10orf143 C4BPB CCDC159 CCDC28A CCNDBP1 CD1D CD48 CIAO2A COMMD3 CTC1 CYB561D2 CYB5A DERL2
DNAJC17 ECHDC2 EIF2D EIF4EBP3 FUCA1 FUOM GAMT GCHFR GIMAP2 GMFG GMPR2 GSDMD GSTO1 GTF2B HINT1 HMGCL HPN HSCB HSD17B8 ICAM3 IGFLR1 KLRB1 LYPLAL1 MCEE MED11
MED18 MGMT MGST2 MPDU1 MPND MRPL40 MRPL43 MRPL54 MTARC2 MTHFS NDUFA2 NDUFAF1 NIT1 NMRK1 NR1H3 OCEL1 OMA1 OXSM PAOX PIGBOS1 PIGV PLA2G12B POLD4 PPM1M PSD4
PSME1 RILP RNASE4 RORC RPS27L SIL1 SLC25A20 SLC25A42 SLC25A45 SMDT1 ST20-MTHFS STK16 STX8 SURF1 SYF2 TBC1D10C TCEA3 TIPE2 TMBIM4 TMEM220 TMEM256 TSTD1 VAMP8 ZFAND2B ZNF563
